Organism: Homo sapiens
Source: Harmonizome dataset GeneRIF Biological Term Annotations
Set type: biological term
Association: gene-biological term associations from literature-supported statements describing functions of genes
Measurement: association by literature curation

Genes (20):
TSPY1, DAZ1, AMH, PTPN22, SRY, SOCS2, MTHFR, GHR, AR, PTPN1, CAMK2G, KCNH2, SCN5A, VDR, CLTRN, BDNF, SHOX, FOXP3, POU5F1, IGFBP3

Set: turner
